# cyproheptadine hydrochloride

Organism: Homo sapiens
Source: DSigDB
Evidence: approved drug, ChEMBL activity

Targets (1):
- KCNH2 (potassium voltage-gated channel subfamily H member 2): Potency 10000.0 nM
